Set: V (part 1 of 2)
Species: Homo sapiens
Database: Harmonizome dataset Allen Brain Atlas Adult Human Brain Tissue Gene Expression Profiles
Set type: tissue
Association: gene-tissue associations by differential expression of gene across tissues
Measurement: gene expression by microarray

High expression (3347):
LOC253842, VHRT, CCNJ, FGF20, TRIM72, PCSK9, ATP8B2, SSPOP, SLC46A2, FSD2, COQ8A, VSIG8, ST7, CTBP2P5, POGLUT2, FCRL6, ABCG4, CRHR1, SH3BP1, STGC3, DRICH1, KLHL28, MAF, FBXO31, USH1G,
COG3, DDX11, GSE1, NR2E3, MAN1B1, IGLL3P, CAPN5, TPCN2, LINC02078, PCIF1, ZNF784, CHRNA10, EPHB3, SMPDL3B, RPS4X, AREL1, ST6GALNAC4, SPACA6, CA4, BDKRB1, SAMD10, SNHG7, RBP5, LINC00900, PRG3,
DGKD, ESYT3, MICA, FAM110B, LOC100130700, NME6, NPIPB15, LRRC47, TRIM62, BRAT1, SLC4A5, SECTM1, ROR1, CASP12, KLHL31, SF3B1, C2CD3, SCNN1G, ODF4, LOC171391, CAPN14, LAMC2, C11orf52, MRGPRF, EPG5,
XYLB, ZBTB48, KDM4B, ZNF296, ZNF132, SLC25A44, DOT1L, FAM156A, MYO1C, ENO3, ECHDC2, ABCA7, LOC100133315, RPL13AP5, MORN1, ZFP2, BARHL1, AARS2, SEBOX, C3orf18, GPR31, CNTN6, SLC27A3, ANKRD18B, ESPNL,
ZNF274, LOC100506282, ZDHHC7, CLSTN3, AP1G2, ZNF827, ZKSCAN7, GSTA1, EN2, WIPI1, TNFSF9, LOC646127, CCDC85C, TBL2, HTR5A, CBR3, POLR2D, POLR2H, KDM2B, TRIM55, SLC26A6, HDHD3, ILDR1, RBFA, ALS2CL,
CAPN10, ORM1, PPP2R5B, EXOSC10, ARHGAP4, NIBAN3, NANOG, OXCT2, SDF4, MAP3K9, KAZN, STK11IP, FLJ20712, ZNF587, CRAMP1, ZNF552, ZNF212, GGA1, ZNF549, PDC, ATP7B, LOC728175, CLCN2, WRAP73, ANKS6,
PDLIM1, PIGZ, MKNK2, CYB5A, INPP5J, ENPP3, SRCIN1, FIMP1, DTYMK, SNHG17, PRDM7, IFFO2, GRIA4, DGAT1, PLEKHH3, ZNF3, SH2B2, TSPAN1, F2, NACA2, CXXC1, ELOVL3, KCND2, ZNF34, USP19,
LGALS12, METTL13, HCG27, COL28A1, RPL35A, TTC31, ZNF134, TPT1-AS1, MXD4, MLXIPL, RPL7, KMT5C, PXN, C5orf46, PGCKA1, NAXD, GTF3C4, ANKRD23, P4HB, BRPF1, FLYWCH1, INTS11, ZNF419, NINL, COMMD5,
SSH3, CCHCR1, MYL4, ATP4A, SCX, OBSL1, OR7C2, GTPBP2, ARHGEF10L, ZNF408, PIAS4, YEATS2, TMEM61, NHERF1, LOC100133131, CHRD, RPS6KL1, PECR, ACP7, CA10, H3C15, DGCR5, BDKRB2, ZNF251, TBC1D3F,
ZFYVE28, NOC2L, MIRLET7BHG, LOC649305, LINC01003, PDK2, APRG1, HFM1, SPRR4, SGCA, VPS37D, CPN2, PIP5K1P1, ZNF74, RXFP4, CLUHP3, HSFX1, IGHMBP2, LIPI, DFFB, DCAF1, LINC01341, SLC45A1, H3C11, C2orf68,
FAAP100, COLQ, SLC15A4, LOC442572, RTEL1, LACTBL1, RPL15, RECQL4, JRK, C18orf15, RBCK1, ZNF398, DNAJC17, CLCNKA, DDX31, KCNK9, KLHL17, LINC01205, EEF1AKMT3, OR13A1, PCGF3, LOC441204, SFPQ, FRS3, DNMT3B,
SMG1, ZNF263, GTF2F1, PHC2, SUFU, SOX4, HSD17B11, PUS3, ZNF136, MTCL2, RPL17, LIMA1, CROCCP2, ARVCF, SKI, VARS2, NDUFA10, RAI2, CIDEB, BSDC1, C10orf95, PARD6A, PROM2, GP6, ULK3,
ZNF767P, RGS11, SLC36A2, LOC729732, PDSS1, CCT7, C8orf58, COX19, CCDC142, RRN3P1, FPGS, COLGALT1, ZNF337, KRT10, EDC4, P3H4, SLC7A5P2, SPSB2, SFTPA1, LINC00615, DND1P1, DYNAP, LXN, COQ8B, DCAF10,
SLC29A2, GPR137C, KCTD2, TCF19, ECI1, NCR3, NUP35, H2BW4P, ELMO3, PUDP, MUS81, KLC3, BIVM, LOC100130285, TMEM102, ZNF8, PDIA2, GLYAT, SNRNP35, PCBP3, MBTPS1, CAPN15, GOLGA6C, ZSCAN10, STARD5,
FASTK, RAPGEF6, IGF2BP2, H1-10, ST20, CD40, AQP7, ZNF554, NFX1, SULT1A2, PRIM2, H1-3, LINC01530, KLHL22, QRICH2, RACK1, DNAH11, P3H3, HACD1, AFG2B, GFRA3, ZBTB22, AP5B1, FLT3, ZNF653,
FAM131C, ZNF574, MEG3, EIF2S3, B4GALT4, THOC5, PARL, SPRR1A, CORO2A, RPL8, PABPN1L, RRN3P3, MC1R, TOR2A, TGFB1I1, HCG22, EXO5, INTS10, RIPK3, HES7, NFKBID, ZC3H12A, MAPKBP1, CARMIL3, TMEM163,
SMARCD2, ANP32A-IT1, RBM38, CARS2, IGLL1, ALOX5, HSCB, SLC22A31, TSC1, TMSB15A, DMPK, UNC45A, ZIM2, SLIRP-OT1, EIF3D, BANK1, UBE2C, TIA1, UGT2B15, APOBR, ZNF219, CBS, ZNF335, ZNF57, HPCAL1,
DCAF13P3, KRTAP10-3, ELAVL3, INTS4P2, CDAN1, LOC440461, METTL22, HDAC10, KLHL34, ERVW-1, PLAGL2, CDK9, MPV17L, ARMC7, SRRM3, MIGA2, DHX29, ASPSCR1, CELA3A, BANP, NUP210, ARHGAP9, ZNF446, PRR11, TP53TG3,
IQCF2, MMP9, NRXN2, DND1P2, ALKBH4, CDC25B, SLC35F3, MACO1, EPB41L4A-AS1, TAS2R31, MAN2C1, RHBG, CLUH, KCTD14, RGPD1, ATG4D, LRCH3, MED25, DOP1B, CDC34, ZDHHC2, PCOLCE, PHRF1, INIP, GALNT9,
FAM180A, MRNIP, PSD3, TMEM253, SCNN1D, POU5F2, HAUS5, TNRC6A, KRTAP5-3, ATF6B, BEST3, SLC24A5, ETV2, NRG2, GNB3, SSU72, RPL9, DNMT1, PKD1, RPS3A, SNRNP200, IFNE, CPT1B, POMT1, C16orf86,
RASSF7, PARD6B, FCSK, GCNA, METTL3, PLD5, KRTAP10-1, KRTAP1-4, DNASE1L2, SMG1P1, RPP14, RDH13, WFIKKN2, ABHD6, EEF2K, MCF2L, ZNF526, PTGES2, ZNF692, H2BW2, PKN3, GUSB, TBCCD1, DVL2, TNRC6C,
MPP7, GNE, BLOC1S4, LENG8, BRICD5, TSEN2, UCKL1, PDXDC2P-NPIPB14P, HCG4, DHX16, PSPN, SEPHS1P1, AGAP4, LRRC37A4P, CRYGS, CAPN7, TUBGCP6, TMEM145, CAMSAP1, KCTD6, FXR2, ANK1, KIR3DL3, AGFG2, RNFT1,
TNFRSF6B, LRRC37A3, OR6N1, RNF103, ELP1, WTIP, OIP5-AS1, MACROH2A2, TRIM68, STX5, MIS18A, TRRAP, IQSEC3, SUN1, ABT1, SELENOO, ZP3, ADORA2A-AS1, ZBTB10, ACD, LGALS3, PMS1, KCNK10, EP300, TLE2,
RPL23AP32, LIN37, TRIM28, PLEKHM1, ENO2, GYS1, INTS4P1, ITPRIPL1, ANKZF1, MLXIP, MPZL3, SCAND2P, MROH1, UBN1, DHX15, SLC37A1, CDON, INE1, TYK2, RFX7, SPOCD1, TLR9, FRY, SLC6A7, PCDHGC4,
APBB3, ZGLP1, MASP2, LRCH1, PGM1, RNF183, HPS4, SRGAP2C, H4C14, CATSPER2, INSM1, MATCAP1, TTBK1, CD164L2, RPS3, HDHD5-AS1, ZNF669, TPRKB, STAG3L1, SLC13A4, IL11RA, ADAM9, ANGPTL7, JMJD7, LOC646938,
EZH2, NCAPD3, HSD17B13, TSTD2, LINC00473, PHC1, SYT12, SMYD4, RAB3IP, SECISBP2, LRFN4, GPR83, DBIL5P, ZNF747, ZNF473, MTMR14, ATAD3B, FUT4, ZNF347, GRK5, DMTF1, NHEJ1, BDH1, GUCA2B, TELO2,
SLC75A1, ANP32E, ST7-OT3, ZSCAN25, PPARGC1B, C15orf61, PDZK1, TIAM1, GPAT4, CCT4, MOSPD3, SRRT, ABCC10, FAM241B, CTDSPL, MTERF4, NFKBIE, FGF5, EOMES, SNED1, SLC41A3, SLC25A41, UNG, STH, BAHCC1,
TRIM3, PLCH2, VPS72, ZNF696, SHARPIN, DDX56, ANKLE1, LOC729458, NXT1, SMC1A, BEND3P3, TRANK1, BNIPL, FLNB, P2RX4, CTRL, PDRG1, CDK16, FANCE, CCNL2, CLP1, NIPAL3, GIT2, BAZ2A, CHAD,
CROCC, DUSP5, ZNF671, LOC729409, RPL13AP6, RNF144A, CAMK2N2, APBA3, TNFRSF18, PDXDC1, DIXDC1, KIF25, NFS1, PRSS55, KRABD1, AQP3, OR5A2, SNAPC4, MED17, NBEAL2, MAP3K21, DELE1, SNHG1, AKT1, HEATR4,
RIPPLY2, RPL13, HS3ST1, LOC391322, EPHB1, ARAP3, SPPL2B, DXO, PKLR, YRDC, MGAT4B, KLHL20, CES2, TXNRD2, CIC, EML3, IFNLR1, KCNK12, CATSPER2P1, MTA1, PCK2, CRTC2, LINC00667, CHRNE, LOC285074,
ZSCAN26, FADS6, ZNF442, KHDC3L, SEC31B, TMEM229B, ZNF83, POLE, KDM4D, PKMYT1, RAB43, PCDHAC1, LOC100286946, NPIPB5, GALK1, HINFP, NUP85, LINC01000, CENATAC, ZFTRAF1, BAK1, PREB, TRIM4, DIS3, CAD,
BICD1, TEPSIN, EEF1DP3, JAGN1, TRIM9, AFAP1L2, MICU1, FUT2, NUP62, CXXC5, MCM2, GDPD3, GALNT13, FOSL1, CYP2E1, ARHGEF39, RNF122, ELP6, JADE1, PRH1, LETM2, MIDEAS, TLE5, SIRT7, PATJ,
TMCO6, RDM1, ZNF28, FLJ42627, FANCG, SAMD14, MARK3, RPL12, ZNF266, MALT1, DHRS13, RNPEP, ORM2, RBM14, CCDC120, VPS29, PLXNB2, DCUN1D2, NOP2, PPCDC, UBAC1, GFOD3P, ZNF426, SURF6, LRRC45,
CHTF18, CIRBP, ALKBH3, FAM131B, ABHD17AP3, S100A7, TIGD3, SPDYE1, KCNJ12, NFATC2IP, NSUN5P2, NOP53, ANAPC2, CMTM2, GFOD2, DISP2, NAT9, RBFOX2, RPL5, EDEM2, FUT1, LOC150776, PVR, SARM1, KLRG1,
GFPT2, AGAP11, CCNQP1, RFC3, AMT, KANSL1, TNRC18, CCNG2, LOC441268, ZNF562, ATN1, TOE1, BTD, MTCL1, IKBKG, SLC66A1, TRIR, ZFAS1, ZBED8L, PLGLB1, LYG1, BRME1, MIER3, RNF112, SRSF7,
GRB7, ZNF782, TSHZ1, CASP3, RBM10, CDH22, IPO5P1, XAGE3, INPP5B, EIF3E, EPM2AIP1, NAB2, SCRN2, LINC00265, PLGLB2, RNF40, PRSS1, ZSCAN9, PELP1, MLLT10, GABRA6, JAML, ANKK1, APMAP, NACA,
SPTBN5, TRMT2A, ATP23, FBXO17, PCDHA1, MAP3K3, LOC441722, UNKL, TBC1D31, TTC21B, RAB37, HPX-2, ABL2, ADAM22, AVIL, BGLAP, GRM4, MRAP2, LAT, METTL24, SMG1P7, ZNF282, TRIM11, PCDHGB3, GRM6,
MBL1P, DGCR8, ST20-AS1, NSUN5P1, PBOV1, ZNF320, BEND7, FAM226A, BCL9L, PLK1, SPATA7, AGAP9, NBPF15, AKAIN1, LMAN2L, HP1BP3, C2orf42, LOC100288315, DISP1, RADIL, RUNX1T1, SLC9A3-OT1, SMDT1, TNFRSF25, FASN,
IGSF9B, NR2F6, COQ9, USP42, RALGDS, MICAL3, NAA60, HPX, CCDC144NL, PPP6R2, NR2F2-AS1, SPTB, ZNF586, RGL2, DHDDS, LOC648771, ACAP3, DHPS, CGRRF1, IPO9, RPL11, VPS16, MBTD1, PRECSIT, UCK1,
WRNIP1, CSNK1G2, KCND3, EEF1G, ZSCAN22, RPS8, PLEKHG6, KRT34, SDHAP1, TRMT44, SMARCB1, STK11, NXF1, IBTK, KRTAP4-4, GRAMD1A, LOC284825, LSMEM1, MCM8, MAB21L1, WDR90, MCM3AP, CBLB, PI4KB, NSFP1,
VWC2, CBLN3, ZNF354C, MAVS, PCBP4, NXPH3, CICP26, DESI2, AIP, CRK, PLA2R1, SNHG12, HNRNPA0, CCNI, CDH23, DCAF15, ZNF706, SPSB3, MED18, ABCD4, SPINT1, LOC100288893, ABCC5, POLG, FBXW12,
ZNF133, ZP1, ARID3B, IGDCC3, RPL3, FAM76B, ZIK1, B3GALNT2, PTPN18, FBXL6, SGF29, RPS6KA4, SPIN3, STK17B, TERF1, ZNF281, POM121L1P, LDLRAP1, SPDYE2B, LCN8, MGARP, SLC25A43, OGFOD2, RPL14, TBC1D3,
ESPN, SF3B3, LOC100132644, FAM25C, IGSF21, BAG5, KIF18B, ZNF627, SDHA, CRIP3, KDF1, TLNRD1, TEFM, MCU, CHAF1B, RMND5A, RASGEF1C, COX10, CLK2, ZNRF3, KCNJ11, PIDD1, MAML1, PPP1R35, PPT2,
GBGT1, ZNF836, PCDHGA5, ZFYVE26, CCDC107, LAX1, ACAP1, PDCD6IPP2, CBFA2T3, SEMA6C, FTSJ1, NEU1, ATG2A, CSNK2A3, E2F4, LOC346329, EGFL8, PRR35, UBTF, DDX46, CD14, PALB2, PISD, PCDHA5, MGC27382,
MYT1, HDAC3, GZF1, KDM4C, TGM1, COQ10A, CC2D1A, JMJD7-PLA2G4B, SLC26A10P, TLCD3B, ADAMDEC1, SAC3D1, POLR1D, ZSWIM5, MDGA1, PRKCZ, FLJ37201, IFRD2, MICB, COG7, KRT18P55, PAN2, RPS27A, ZNF589, TBC1D9,
EIF3L, KHK, ZNF547, DSCR10, ICE2, PTEN, IFFO1, IRS1, TSNARE1, E4F1, RPL7A, SPDYE3, ZNF416, YJU2, PRMT1, PPP1R15B, INO80, GNG13, MMS19, UNCX, RHOT2, PLA2G2C, RAG1, MYMK, PAFAH1B3,
BEND3, PAXIP1-DT, ZNF354B, SHF, SULT1A3, FGFRL1, HEATR6, STAT2, ARID3A, PLAC8L1, LHFPL6, IDUA, CBY3, LOC730183, SUSD6, TOB2, C2orf15, CPLX4, CPNE1, NPIPB4, GCK, SH2D6, SLC26A1, STK38, RPL13AP20,
IGBP1, ELL3, KCNK3, LINS1, RBM23, ZNF417, ZHX3, TIMM23, NOA1, GLE1, IDI2, FAM106A, CTDSP2, NPFF, TSC2, SMPD4, EIF3LP3, PTX3, U2AF1, MED7, NTM, TMUB2, DHX35, MZF1, EEF1D,
COL6A1, HOXD9, ZNF491, BAGE, RPL4, RIC3, CRTC1, HGFAC, ACO1, MRPL58, XKR6, NPIPB8, FGFR1, GCN1, NELFCD, RPL10A, MATCAP2, PLG, CSDC2, HSD17B1, ORAI2, RPUSD3, RBM4, ZSCAN21, GPRC5C,
LSM2, CLK3, MYEF2, TRMT9B, DEDD, SQSTM1, LOC730268, TOP3A, TRIM52, EDF1, RNF148, FANCC, EIF3A, GRIN2C, WDR33, TAS2R43, ADAT2, ZNF500, EWSR1, RP1L1, TAF1C, ZBTB39, ARMS2, DUS1L, KRT33B,
MB21D2, LPCAT3, POLR2I, ASB7, PGC, PCDHA9, ZNF154, WSCD2, NAALADL1, ABHD14B, CARD19, ITFG2, ABLIM3, KIAA1614, TMEM63C, TMEM178A, ZNF77, CA1, ZNF12, CLEC4G, SH3BP5, FBXW4P1, DSCR4, ARMCX4, CHRNA6,
CHAMP1, RBMXL1, RPL13P5, TNIP3, GMEB1, GLIS1, COG4, TMEM109, LSM6, TRNAU1AP, SRGAP3, HEXIM2, CELF1, HDAC6, RPL3P2, GEMIN7, COL7A1, ZNF544, RBM4B, RSL1D1, ALPL, WHAMM, VPS35L, FAM153B, THPO,
POLA2, C1orf220, SS18L1, SS18L2, ZNF525, ATXN7, RPS15, SHROOM3, CYP39A1, TMEM259, POLL, CHN2, GGT7, SLC25A42, XRCC1, LOC90834, SULT1A4, RPUSD2, MIR124-1HG, HARS2, STARD9, ANKRD36B, ZNF702P, ZNF124, METTL17,
RAB26, NDST2, SMTN, YY2, UPF1, ZNF468, MEX3A, SYNDIG1, EZH1, PPM1D, ERRFI1, CLK2P1, HELLS, PRAG1, BAZ1B, SPINT3, CWC22, DUSP12, CCT2, SEC14L1, MAP3K12, KANSL2, SUGP1, OVCA2, STAG3L2,
PCID2, TADA2B, RBFOX3, BCORL1, CNNM3, GRM1, FLJ45513, BFAR, RAB33B, PURB, LOC439933, PKN1, CCDC57, EEF1A1, PRAC1, ASXL1, FDXR, ZSCAN23, SGCZ, KCNAB3, SETDB1, LOC642661, CAMK4, BUB1B, SLC25A27,
RAD52, C6orf141, LOC401805, KHDC4, HID1, LRRC75B, ZNF202, ZNF343, SNIP1, CRTAM, ZIC2, OR5B17, CCDC88B, MAP3K14, ATOSA, NOVA1, CUX1, ZKSCAN4, MEN1, MNS1, COMMD3, BCL2A1, ZNF551, SLC71A3P, TMEM120B,
H2AC4, LZTS3, SNORA70, FAAP20, PRPF8, GALNT12, SLC10A5, MGRN1, IBSP, CPSF4, MTPAP, TTF1, BMPER, ZNF566, NPIPA5, MTG2, SLC38A10, KCNC1, TRMT10B, RFC4, FLJ33534, ZNF329, SYCP3, PLEKHO1, DNAJB12,
C1orf162, SCAP, SUZ12, C1orf35, RTN4R, ARSG, FAM153A, SYNGR1, FUS, KASH5, RCE1, TAS2R20, CADPS2, MGAT4A, MIIP, CNOT10, MAB21L4, LIN7A, CHD8, GPSM1, CTBP2P4, AMMECR1L, MED30, THAP7, ZXDB,
CFAP298, CERKL, CWC25, ACAD9, SCNM1, GPBP1, THAP7-AS1, HACL1, LOC100132705, METTL27, ZNF287, AS3MT, LOC220729, INPP5E, SYNE4, GATAD2B, DACT1, NRROS, KHNYN, TGFBRAP1, RAF1, TTC17, CAMSAP3, C11orf58, MACROH2A1,
UNC80, GSTA4, NSUN5, LOC731157, XKR7, PLXNA2, LCE2C, AFG3L1P, DDX27, PCDHGA9, TENM1, PAXX, HSF4, LIF, MAD2L2, ZNF461, FCRL5, POPDC2, TRIM46, PHACTR4, FAM13A, SPTBN4, LOC114224, TTLL1, ACSBG2,
KRTAP6-2, ZNF160, TRAPPC11, IQCN, MKRN2, ANKLE2, QTRT1, NEUROD1, ZNF519, NRK, PTCH2, TRPM7, TSEN54, NCOA1, GIPC3, SEL1L3, NT5C1A, HNRNPU, POLD2, FRAT1, NANOGP1, PPP4C, PVRIG, SURF2, SLC25A34,
AFTPH, SRSF11, PSG3, LOC401127, DCLRE1B, ACKR1, BIRC6, ZNF331, CFP, LOC645937, REL, MINDY2, CEMIP2, BCL2L15, ADRM1, ZNF524, H3-3A, IP6K2, TBC1D23, NUP160, ZNF418, NBPF1, GTF3C5, U2SURP, POLD1,
PYDC1, RBM12, KLHL3, LRRC74BNL, ZNF529, CCDC28B, RSAD1, COL8A2, TBC1D22B, THOC3, ABTB1, AKAP8L, NAB1, CD70, STXBP5L, INTS6, TRARG1, MARCHF9, PKD2, ABCD2, STAC3, CREBBP, OR4A47, CARMIL1, ZNF304,
HNRNPUL1, LNX2, SSH1, KPTN, ZNF585A, TMEM62, ZNF792, SMYD3, KMT2B, ZNF629, LINC00526, FAAH2, BMS1P20, ACTL6B, ST7-AS1, EHD1, PCM1, NAAA, SETD6, YAE1, PAN3, CHD4, RELN, ILF3, TP53I11,
ARNT, ZNF45, SLC9A8, RPL36AL, ZNF630, ZNF528, ZFC3H1, TRIB3, CCT3, CALML6, SHPRH, LIN7C, ZNF76, ATXN2L, CELA2B, PANK2, BLMH, ZNF563, PHF20, RPL22, SLX4, HIPK1, DENND5B, IQCC, C17orf58,
ZFP91, LDLR, DDX39B, KLK3, UBR4, MAGIX, REV1, PRR3, MAU2, TMEM11, JTB, HEXD, GABRD, AMY2A, ZBTB38, CHKB, SNAPC2, PAK5, MDC1, LCOR, KDM6A, PDE9A, C14orf132, ADAM11, GRWD1,
ZBED5, FOXN3, ESRP2, ZNF768, SYCP1, LRRC37BP1, PILRB, TUBGCP2, ANKHD1, PLD2, MYRFL, ELOF1, BBC3, WDR82, LOC284837, ZFAND2B, RAB23, NRXN3, TIGD6, PFAS, CLVS2, ALG2, CCDC12, JMJD1C, SART3,
ZNF556, FAM13A-AS1, SUPT6H, PRR14, CKMT1A, TPRA1, CACNG2, CCDC144A, MLLT6, MEPCE, ZBED4, LINC02210, RBM5, LOC440311, TMEM51, DPPA5, CEP131, ATP2A3, CNPPD1, NDRG3, EXOSC2, GARNL3, KCNJ13, SNRPE, GCNT2,
DIDO1, FBXL22, RBL1, VN1R1, LRRN4CL, ZNF142, DEDD2, TNK1, SNRK, H3-3B, SZT2, DBP, BCAT2, CNNM4, ELMO2, C2orf92, NEIL1, TEX30, GRXCR2, ZNF250, INTS8, ADAMTS18, HNRNPM, RASSF1, EPOR,
NGLY1, XIST, SLC2A14, PDLIM2, TRAPPC8, FANCM, LMBR1L, WDR83, LONRF3, DEPP1, ZNF816, SMNDC1, CEP68, PRPF6, POLH, CCDC22, TRIM50, SHMT1, CACNA1A, TSC22D3, PRIM1, WFIKKN1, KIF20B, HS3ST3B1, LEAP2,
STIP1, ANKRD39, CYB561D1, NBPF11, H2AC25, SNHG29, PDCD2, DPM3, CTDSPL2, ERAL1, COL13A1, SLC9A5, CNOT2, TIGD2, ICA1L, HELQ, ZNF576, FLCN, SPMIP10, PDE3B, ADCK5, MRPS31, ZNF79, ABCC8, ORC6,
GEMIN4, FBL, ZNF493, PLCL2, MSRA, ZNF121, SF1, DAND5, TPTE2P1, TCF4, NCOA6, REC8, PPFIA4, TPD52L2, SLC22A5, WDR18, PARP16, STK10, KLF13, PDCD2L, ZNF700, SRRM4, PGM5-AS1, NOXO1, TSPAN9,
TBP, GGA2, LOC100130100, LOC729887, HILPDA, ANKRD28, ZNF324, DOK7, ZNF496, TRAPPC2, SPNS1, TMSB15B, LRWD1, PILRA, LOC100134173, PIK3R3, H3-5, KHDRBS1, ZNF550, SCRIB, ZNF709, TCAM1P, KDM6B, USP28, FAM117A,
ZC3H4, ZNF514, CIAO3, GRID2, SNRNP48, FBXO27, GAS5, KRTAP12-2, POLG2, PRSS30P, CATSPERQ, LOC441728, ZNF16, TNPO3, TRIM67, GABPB1-IT1, MYD88, MPG, ZNF620, SSTR5, SRA1, AP1S3, ZIC4, ZBTB6, PANK4,
TRAF2, TCF15, SNHG8, LGR4, BCAR1, ZNF543, FHOD1, USP4, HDDC2, ZNF384, SYNGR4, BCL6, CEP57, AAAS, LTBP3, STX10, LINC02145, DENND4C, PCNA, SRSF8, PRSS3P2, POMGNT2, DAB2IP, IVD, KRT18P65,
PLK5, CYB5R4, MIOS, TAS2R30, PYCARD, DPF3, CREBZF, PAGR1, ZNF143, ALAS1, ALS2, MYNN, MSMP, GPT, RPUSD4, UNC5B, RABL6, GNA11, GTPBP1, POLR1E, GOLGA8A, PKN2, DDX39A, ATP6V1G2, PIP4P2,
HNRNPA1P12, SNRPB, PCBP2, ZNF605, STRC, GIGYF1, MUTYH, TMEM25, MTERF2, SLC2A8, LOC202181, LOC100129138, REPIN1, ANP32A, SETX, ARMC8, ACY1, BICRAL, SFRP1, VCAN, NAE1, MINAR1, CLEC4M, KLHL29, GSDMB,
CD99P1, SOCS5, ZSCAN16, PPFIA1, APOO, CASP8AP2, TRA2A, MORC2-AS1, CNBP, MGAT2, CCNF, CCSER1, PCDHGA2, CBLN1, FABP7, PPIP5K1, GAK, RPS11, SYCE2, RETREG3, HNRNPDL, ZIC1, CNOT3, PIGH, ZNF774,
LGALSL, SIRAL2, MRPL43, ST3GAL2, RBM15, UBA2, TNRC6B, SNRPN, IL16, CCNJL, ZC3H11A, FGF17, PKNOX1, SMPD1, VPS53, ITGA2B, ZBTB35, RNF222, ANKRD13B, IL11, TOR1B, MCTP1, ZNF738, SALL2, DDX55,
MBD6, PKD1P1, SETD1A, PORCN, CKMT1B, MCM3AP-AS1, ACCS, USP3, CHD9, MPP3, MAGI1, WASH2P, FHIP1A, MED24, BTG1, COL11A2, CCDC154, ZNF789, H3Y1, ZNF879, RAD54L2, SUMO2, SENP7, SMC5, PANX2,
RSKR, RPL37A, ANKRD13D, MFSD6L, UBE2G2, ENTR1, LUC7L2, ARRB2, NYNRIN, SYTL1, ZFAND4, POGZ, CARMIL2, YEATS4, LOC646670, KCNK1, PM20D2, SP9, COQ3, KTI12, CTSE, ZNF232, ADAMTS13, KAT8, PGBD1,
ZMYM5, MAPK7, SNX15, STK26, TCEANC, CTSF, MSX2P1, KRTAP5-6, RTL5, ZNF521, L2HGDH, CLK4, PURG, CALML4, CACNG5, PCGF2, ZNF670, FNBP4, GABPB1-AS1, EMC9, PYGB, SFXN3, CEP192, TONSL, COLEC11,
CYC1, PDCD7, ZNF205-AS1, HNRNPD, CCL27, MYO19, UNC79, CEP170, ZSCAN31, MGA, FBXO22, SRSF10, BARHL2, NELFA, LOC100129917, GPLD1, PWWP2A, VPS26A, HPS1, AMY1B, DEPDC1, TBC1D20, NCK2, EIF2B1, ZNF699,
FOXO3, YTHDC1, NEBL, RPS5, C1QTNF2, CAND1, ZNF773, OBI1, NFKBIL1, IL7, MEIS1, TMED4, CDH15, TM9SF2, GRIK2, NRIP2, EPS8L2, CDIPT, PPP1CC, TAF5, SERTAD3, RPL6, SND1-IT1, NVL, PTCD3,
HMGN3, LOC256374, RPP21, MREG, AUP1, CYS1, MICU3, ETAA1, LOC100131471, AQR, NCOA3, TIMP4, ZIC5, MBD4, PER3, HROB, SPMIP4, PTCHD1, ARID4B, BMS1P1, AMDHD1, OR6C65, ZNF749, STAG1, GPHRB,
GIN1, C11orf68, PPP1R3E, SIRT1, KIAA0087, ADAMTS5, OSGEP, MANBA, CTNNBIP1, RNF212, TXNDC11, PRPF4, ETV1, MBTPS2, DEFB121, RNF111, SMIM8, NRM, MBLAC2, SRSF3, SYF2, TRIM32, HIRA, GRK2, ZBTB18,
SLC36A1, POLR2B, PHETA1, KLK8, CTC1, KNG1, RAD21, SRF, GALNT7, RRAGD, TLCD3A, RPL34, EPHA1, PGM5, ANKRD36C, OR2C1, SPRY2, LGALS13, NGFR, RPIA, TENT4A, SINHCAF, WDR73, SLC2A11, HGC6.3,
RPS6KA1, ADARB1, DCP1A, SASS6, LRRC37B, LOC730153, KLC2, PRSS3, DAB1, ZNF625, LINC00623, MAP2K3, RPL32P3, LHX1, SNHG10, MTMR8, MICAL1, MLH1, DENND4A, CDK5RAP3, MTHFR, LIN9, ACVR2B, LINC00304, TRDMT1,
BPTF, KCTD11, ANAPC16, PABIR1, SCLT1, TAFAZZIN, LOC100131289, KLF9, SART1, PURA, ACSF3, SIDT1, NUP205, ATRIP, TOP6BL, CDH18, OR7G2, NSMAF, UTP18, NREP, ABCB9, C4BPB, TARBP2, DPH7, LINC01011,
VPS37A, LY6G5B, CCDC18, ELP4, SLC52A1, TOP2B, TPM4, USP49, NKTR, KIF2C, NR3C1, NUAK2, TDG, NOL12, NUDT16L1, KCNRG, SPATA20, TOB2P1, BDNF, PUS7L, ZKSCAN5, LOC727916, SRSF1, MMP24, OGT,
SLC68A1, RBM26, RFXAP, EXPH5, ASGR1, TDRKH, LOC100133299, NKIRAS2, TINF2, CTAGE10P, H3-4, IQSEC3P3, PHF2, RIC1, CLPP, KRI1, DGKG, TUBA3C, C20orf203, TET3, PRDX3, PELI2, RALGAPB, PAG1, GNL1,
CMTM7, LPCAT4, GGT6, LINC01089, NMRK1, C11orf86, PPAN-P2RY11, GNB5, DUSP4, USP22, ZNF200, NPR2, SLC26A2, ZNF222, RALGPS1, ZNF600, CDK13, TUBE1, FBXL12, PLVAP, GARRE1, ZNF407, IRF1, TIMM9, BMP4,
CDYL2, CUL7, PLAG1, SLC25A38, RNASEH2A, CHST5, CDC7, LOC100287825, ZNF596, KRTCAP3, PCDHB15, SNRPA1, ABHD14A, MAMDC4, DHX38, DDB2, SNAI2, PRSS38, CUL4A, CGN, MED26, CCNA2, LOC157562, DEPDC5, LRRC3B,
H3P6, PRR20A, LINC00999, TRIM74, PTGR3, KAT5, THOC2, NPDC1, TUT4, CCDC110, RAB27A, ELL, C10orf62, TMEM39A, ODF2, AP4B1, ZFPM2, USP1, LOC643441, POLDIP3, GINS1, PLCXD3, LOC100128288, KIAA1586, PPP1R17,
SEPTIN7P9, SMPDL3A, SDR39U1, WDR91, HDX, TCP10L, CCDC61, TSPO2, FAM184A, ZFAT, NDP, POLE3, GOLGA4, SMARCC2, RRM2, USPL1, SPRY3, CSK, PRP4K, DRAP1, CYAT1, MAST1, MTF2, HMCES, SHMT2,
TMEM161B, INTS6L, RPS10, EIF3F, PAX6, FEM1A, SLC37A3, DHX9, ARID2, MAF1, RAB24, IRF3, CYGB, RPS7, PQBP1, ZNF30, H3C13, OR13J1, MGAT1, PHB2, MORC3, PDK1, PPM1H, URGCP, SCLY,
PPIEL, UNC50, BTN2A1, PYM1, ANKRD49, PRRT2, PAXIP1, SRGAP2, PRSS33, DROSHA, KRT8, PHTF1, KIF1B, RPL18, ORAI3, FSTL5, SPG7, RPS21, CRY1, ARFGAP3, HOGA1, PRPF38B, LYPLA1, AASDH, SNX25,
MRPL39, CHTOP, FARP2, PRKAB2, PAPOLB, ZNF536, KLF11, POLR1H, ZNF823, CCDC177, ZNF91, ERGIC1, DIPK2A, RPL26, ZNF761, SIRT4, SPDYE5, SPATA9, ZNF454, TARDBP, PLK4, TRIM17, BRD1, CNTLN, MACROD1,
PROSER1, GON4L, LLGL2, SND1, LAGE3P1, CASP6, UPP1, ZBTB8A, AMELY, ZNF638, CPEB4, LARP1BP1, NR2C2AP, FGF9, QRICH1, CSTF2, LCAT, CAPN1, MCMBP, UHRF2, KLLN, PGAM2, MAP6D1, PCDHGA11, ERP44,
MRPS5, PSMA1, CPSF1, CALN1, ICMT, RBM39, UBE2I, ZNF564, HNRNPA1, ZNF23, RBM27, ZNF559, MRI1, MFAP3, OPN1LW, CNOT6L, NUBP1, LUC7L3, BRD9, MED6, CCNP, LOC100133920, SLF1, EIF2B5, TENT4B,
NFYC-AS1, SSNA1, NPIPA3, RANBP10, ARHGAP30, MED22, USP47, NDST3, LRRC37A16P, GNPDA2, PIGG, PRCD, WHR1, ATP8B4, ITPKC, CADM3, NR1D2, CCDC117, HNRNPH1, ZNF345, COL21A1, RNF152, CIZ1, PLEKHG5, CCNB1IP1,
TAS2R45, FJX1, DNASE1, RARS2, PROCA1, LOC283588, ZNF148, TENT5B, SAV1, THRAP3, ICMT-DT, GPR162, HNRNPA1P33, MST1, EIF1AX, COG2, P3H1, AXIN1, TRIM7, PPP6R3, PKIB, PTOV1, TMEM105, SH2B1, LOC100128361,
ADAMTS2, ZNF273, NCAPH2, DNMBP, RCOR3, CARD16, PIGS, CENPT, MGC70870, USP32P2, PCDHGA3, STAM, OR10K1, C20orf204, H2AC8, FKBP7, TMPRSS9, PRORSD1P, VIT, TAS2R14, DEK, FAM50B, OR2Y1, ATAD2B, ZC3H18,
GLYCTK, PRKRA, GADD45G, ABHD13, FANCA, MRPL45, CDKN1B, GBA2, MED23, SYNE2, H2AZ1, ZNF415, DOK4, RPS15A, WHAMMP3, ZNF451, OCLM, ANAPC10, ZNF821, EDRF1, ATAD3A, LZTR1, ZNF460, RALGAPA2, ABHD18,
RPL21P44, EXOSC8, CHD7, NFKB1, CTCF, PIP5KL1, HMCN1, ARAF, HNRNPA3, NAA40, MGC16142, DDX19B, PCF11, DNAJC4, IRF2BP1, RBP2, NPRL2, INHA, KRABD3, UBXN1, DUSP11, SCN2A, SNCAIP, TTTY6B, PCDHGB4,
LOC100128174, THAP3, HEATR3, TLL1, NUP188, DRG1, ZNF546, ADPRS, PNPLA2, CD2AP, PHIP, TBC1D3P5, ZDHHC13, TRMT61B, FRMD6, FBXL5, CPAP, ZNF772, LOC100130357, CAMKK2, RLF, PCDHGB6, PRPSAP2, PSMD6, POP1,
FZD7, NBEAL1, SLC8A2, SLC9D1, ZSWIM1, SLAIN2, INO80D, ZBTB34, BEGAIN, GOLGA2P10, CHDH, PDE4DIP, DCP2, KRIT1, RUMY4, H3C3, SDHAF1, AMER3, MPP4, RALGAPA1, KRT31, RPL17P50, ZNF721, UTP6, PIWIL4,
NDUFB11, SETD2, ARHGAP29, ZCCHC4, GNRH1, PPP1R3F, TPCN1, ZNF677, DAZAP1, SLC2A12, OSBPL2, FLJ42393, MOB3C, SLC16A13, WDR6, GLCCI1, NISCH, TAS2R10, NOD1, NBEA, DNAJC30, CYP1A2, THAP2, GPRIN3, MYO5C,
LRRC38, ZNF845, NUP98, PGS1, CPVL, PHKG1, SH2D3C, LOXL2, HLA-DPB2, TOPORS, LAMA5, KCNJ3, NPEPL1, RINT1, FAT2, EXOSC7, PRKRIP1, PRSS22, LOC100289230, PGP, LIG1, ZIC3, CARNMT1, PAX5, ZNF561,
YPEL3, SLC27A2, CNEP1R1, ALX3, RBM7, EIF2B4, HOOK1, C16orf90, MEX3C, MEGF11, KIRREL3-AS3, PCDHGB7, THAP11, TULP3, PPA1, SPANXN5, ARHGEF33, SVBP, TPRN, C8G, GTF3C2, AFMID, TRIP4, LOC643201, ENPP1,
VIPAS39, JMJD6, SUGT1P4-STRA6LP-CCDC180, PLCG1, REV3L, TBC1D2B, RESF1, SETBP1, STAG3L4, CHGB, FAM120B, CAMK2B, NKAIN1, LTA4H, RPL10L, RBMX, RNF215, RNF31, SCUBE2, SPOP, GLB1L3, SOCS7, DDX5, PCDHGB1, ZXDC,
SMIM20, PRDM10, CTAG1B, MTMR3, LEO1, CA3, SETD5, VPS52, ZNF844, CREB3L4, POU2F1, MIA, GPR107, RPL21, RAB28, HECTD4, ANK3, H3C8, ZNG1E, SOCS1, LCMT2, LOC100131510, UNK, CLIP1, PTPN2,
FGF14, SLC25A4, METTL25, LRBA, TDRD6, EEF1A2, SFI1, HMCN2, MTHFD1L, UIMC1, RYR1, XRRA1, RXRB, RAD51AP2, ZNF776, TSPAN18, TFDP3, NAPRT, DEGS2, PWARSN, RPL10, PRPF3, KRT18, TRPM3, CACNB4,
KCNT1, BMP1, PGLYRP2, APOA5, MED1, ARHGEF40, HMGXB4, PUSL1, LOC100132261, LOC100133091, KDM5C, ST18, TUBB4A, PKD2L2, CHD1, UTP15, MORC2, DSCC1, EIF2B2, FKBP14, NUP42, SSC5D, B4GALT1, POLB, SPEN-AS1,
SMCHD1, TTI2, ZCCHC14, HNRNPA3P1, RPS6KB1, FOXJ2, ZNF578, TFAP2E, WASF3, MSL2, HAUS3, ERCC5, SPEN, CCDC148, ZNF207, ZNF350, PGM2, NRBP1, SBK1, LOC649294, KAT7, ZNF800, SRRM2, MAIP1, HNRNPA1P35
